# primary autosomal recessive microcephaly 19

Organism: Homo sapiens
Source: Alliance of Genome Resources disease annotations
Evidence codes: IAGP association of genotype and phenotype

A primary autosomal recessive microcephaly that has material basis in homozygous or compound heterozygous mutation in the COPB2 gene on chromosome 3q23.

Associated genes (1):
- COPB2 (coat protein complex I subunit beta 2): implicated, IAGP

Identifier: DOID:0070281
Synonyms: MCPH19
Parent terms: is a autosomal recessive primary microcephaly
